Organism: Homo sapiens
Source: Alliance of Genome Resources disease annotations
Evidence codes: IAGP association of genotype and phenotype; IDA direct assay; IEA electronic annotation; IEP expression pattern; IMP mutant phenotype

Associated genes (63):
- ABCB1 (ATP binding cassette subfamily B member 1): implicated via orthology, IEA based on Abcb1b (Rno) | marker via orthology, IEA based on Abcb1a (Rno)
- ACTB (actin beta): marker via orthology, IEA based on Actb (Rno)
- ADD1 (adducin 1): marker via orthology, IEA based on Add1 (Rno)
- ADK (adenosine kinase): marker via orthology, IEA based on Adk (Rno) | marker, IEP PMID:21635241
- AGT (angiotensinogen): marker via orthology, IEA based on Agt (Rno)
- AK2 (adenylate kinase 2): marker via orthology, IEA based on Ak2 (Rno)
- AQP4 (aquaporin 4): implicated, IAGP PMID:19864112
- AVP (arginine vasopressin): implicated via orthology, IEA based on Avp (Rno)
- AZGP1 (alpha-2-glycoprotein 1, zinc-binding): marker, IEP PMID:28576733
- CABP1 (calcium binding protein 1): marker via orthology, IEA based on Cabp1 (Rno)
- CACNA1A (calcium voltage-gated channel subunit alpha1 A): marker via orthology, IEA based on Cacna1a (Rno)
- CASP2 (caspase 2): marker, IEP PMID:17627033
- CDC42 (cell division cycle 42): marker via orthology, IEA based on Cdc42 (Rno)
- CRH (corticotropin releasing hormone): marker via orthology, IEA based on Crh (Rno)
- CRHBP (corticotropin releasing hormone binding protein): marker via orthology, IEA based on Crhbp (Rno)
- CXCR4 (C-X-C motif chemokine receptor 4): implicated via orthology, IEA based on Cxcr4 (Rno)
- CYFIP1 (cytoplasmic FMR1 interacting protein 1): marker via orthology, IEA based on Cyfip1 (Rno) | marker, IEP PMID:26000921
- DBN1 (drebrin 1): marker via orthology, IEA based on Dbn1 (Rno)
- DCX (doublecortin): marker, IEP PMID:20888264
- DLG4 (discs large MAGUK scaffold protein 4): marker via orthology, IEA based on Dlg4 (Rno)
- DTNBP1 (dystrobrevin binding protein 1): marker via orthology, IEA based on Dtnbp1 (Rno) | marker, IEP PMID:22337344
- FOS (Fos proto-oncogene, AP-1 transcription factor subunit): marker via orthology, IEA based on Fos (Rno)
- FOXO3 (forkhead box O3): marker, IEP PMID:23278239
- FYN (FYN proto-oncogene, Src family tyrosine kinase): marker via orthology, IEA based on Fyn (Rno)
- GDNF (glial cell derived neurotrophic factor): implicated via orthology, IEA based on Gdnf (Rno)
- GLUD1 (glutamate dehydrogenase 1): marker via orthology, IEA based on Glud1 (Rno)
- GLUD2 (glutamate dehydrogenase 2): marker via orthology, IEA based on Glud1 (Rno)
- GLUL (glutamate-ammonia ligase): implicated via orthology, IEA based on Glul (Mmu), Glul (Rno) | marker, IEP PMID:14723991
- GRIK5 (glutamate ionotropic receptor kainate type subunit 5): marker via orthology, IEA based on Grik5 (Rno) | marker, IEP PMID:9848088
- GRIN2B (glutamate ionotropic receptor NMDA type subunit 2B): marker, IEP PMID:9761317
- GRM1 (glutamate metabotropic receptor 1): marker via orthology, IEA based on Grm1 (Rno)
- HCN1 (hyperpolarization activated cyclic nucleotide gated potassium channel 1): marker via orthology, IEA based on Hcn1 (Rno) | marker, IEP PMID:12890777
- HDAC2 (histone deacetylase 2): marker, IEP PMID:21987499
- HOMER1 (homer scaffold protein 1): implicated via orthology, IEA based on Homer1 (Rno)
- HOMER2 (homer scaffold protein 2): marker via orthology, IEA based on Homer2 (Rno)
- KCNA1 (potassium voltage-gated channel subfamily A member 1): implicated via orthology, IEA based on Kcna1 (Mmu)
- KCNAB1 (potassium voltage-gated channel subfamily A regulatory beta subunit 1): implicated, IAGP PMID:21333500
- KCNN4 (potassium calcium-activated channel subfamily N member 4): implicated via orthology, IEA based on Kcnn4 (Rno)
- MAP2 (microtubule associated protein 2): marker via orthology, IEA based on Map2 (Rno)
- MAPT (microtubule associated protein tau): implicated, IDA PMID:28595035
- MBP (myelin basic protein): marker via orthology, IEA based on Mbp (Rno)
- MMP9 (matrix metallopeptidase 9): marker, IEP PMID:22459050
- MTOR (mechanistic target of rapamycin kinase): implicated via orthology, IEA based on Mtor (Rno)
- NAPA (NSF attachment protein alpha): marker, IEP PMID:26156199
- NOS1 (nitric oxide synthase 1): marker via orthology, IEA based on Nos1 (Rno)
- NPY (neuropeptide Y): implicated, IMP PMID:18477594
- NPY1R (neuropeptide Y receptor Y1): marker, IEP PMID:15337376
- NPY2R (neuropeptide Y receptor Y2): marker, IEP PMID:15337376
- NSF (N-ethylmaleimide sensitive factor, vesicle fusing ATPase): marker via orthology, IEA based on Nsf (Rno)
- NTRK2 (neurotrophic receptor tyrosine kinase 2): marker via orthology, IEA based on Ntrk2 (Rno)
- PDYN (prodynorphin): implicated, IAGP PMID:11835385
- PGF (placental growth factor): marker, IEP PMID:22079325
- PRICKLE1 (prickle planar cell polarity protein 1): implicated via orthology, IEA based on Prickle1 (Rno)
- PTPRZ1 (protein tyrosine phosphatase receptor type Z1): marker via orthology, IEA based on Ptprz1 (Rno)
- RASGRF1 (Ras protein specific guanine nucleotide releasing factor 1): marker, IEP PMID:23200899
- RELN (reelin): marker, IEP PMID:19287316; IEP PMID:12122039
- RGMA (repulsive guidance molecule BMP co-receptor a): marker via orthology, IEA based on Rgma (Rno)
- SHH (sonic hedgehog signaling molecule): marker via orthology, IEA based on Shh (Rno) | marker, IEP PMID:21376786
- SLC32A1 (solute carrier family 32 member 1): implicated via orthology, IEA based on Slc32a1 (Mmu)
- SLC6A1 (solute carrier family 6 member 1): marker via orthology, IEA based on Slc6a1 (Rno) | marker, IEP PMID:15248296
- VDAC2 (voltage dependent anion channel 2): marker via orthology, IEA based on Vdac2 (Rno)
- YWHAQ (tyrosine 3-monooxygenase/tryptophan 5-monooxygenase activation protein theta): marker, IEP PMID:16981892
- YWHAZ (tyrosine 3-monooxygenase/tryptophan 5-monooxygenase activation protein zeta): marker, IEP PMID:16981892

Further genes annotated to more specific terms (3):
CPA6, GAL, LGI1

Disease: temporal lobe epilepsy
A focal epilepsy that is characterized by recurrent, unprovoked focal seizures that originate in the temporal lobe of the brain and last about one or two minutes.
Identifier: DOID:3328
Synonyms: childhood benign psychomotor epilepsy; familial temporal epilepsy; familial temporal lobe epilepsy; lateral temporal epilepsy; temporal lobe epilepsies; TLE
Parent terms: is a focal epilepsy
Child terms with annotated genes: familial temporal lobe epilepsy 1 (1); familial temporal lobe epilepsy 3 (1); familial temporal lobe epilepsy 7 (1); familial temporal lobe epilepsy 5 (1); familial temporal lobe epilepsy 8 (1)
